Transcription factor: Stat2 (signal transducer and activator of transcription 2) (part 1 of 3)
Species: Mus musculus
Database: UniBind robust binding sites
Method: ChIP-seq peaks with a well-placed motif match, within 1000 bases of a transcription start site; from most of the collection's experiments

Genes with a site, most supported first (9325):
Mrpl30, Mitd1, Cmpk2, Gm37042, H2-T24, Cox18, Zc3hav1, Gm31812, Tor1aip1, Zup1, Ascc3, Ranbp2, Stat2, Actr2, Irgm1, Tgtp2, Irgm2, Xaf1, Lgals3bp, Rnf213, Ifi27, Tent4a, Parp9, Dtx3l, Cmtr1,
Syvn1, ENSMUSG00000092966, Itprip, Gm10800, Ino80, B2m, Xrn2, Ogfr, Helz2, Adar, Oasl1, Gm13822, Usp18, Parp11, Spty2d1, Gm32031, Trim30a, Xpo6, Irf7, Ap1g1, Zfp317, Arid5a, Trip12, Atg16l1, Gin1,
Ppip5k2, Clasp1, Actr3, Ccnt2, 2900009J06Rik, Tor3a, Usf1, Ifi204, Cox20, ENSMUSG00000086350, Katna1, ENSMUSG00000019865, Vta1, Hint3, Ncoa7, Crybg1, ENSMUSG00000075162, Sbno2, Sirt6, Washc4, Tbk1, ENSMUSG00000040195, ENSMUSG00000087163, Pnpt1, Ublcp1,
Med7, Mgat1, Hspa4, Mir7671, Igtp, Trim17, H2ac25, H2bc26, ENSMUSG00000106175, Pitpna, Slfn8, Supt4a, Trim25, Med1, Vps25, Rpl27, Taco1, ENSMUSG00000085255, H3f3b, Mfsd11, Srsf2, Eif4a3, Rps7, Nampt, Atp6v1d,
Eif2s1, Slirp, ENSMUSG00000079036, Nrde2, Evl, Wars1, Wdr25, Psma2, Mrpl32, Mplkip, Sugct, E2f3, Gadd45g, Tcstv4, Il3ra, Ube2e1, Nup58, Dleu2, Wbp4, Elf1, Rnf139, Gm49356, Parp10, Tmem184b, Apobec3,
Zfp263, Socs1, Ranbp1, Trmt2a, Rtp4, Ccdc50, ENSMUSG00000116946, Parp14, Timmdc1, Zbtb20, D16Ertd472e, Mx1, Mx2, Arid1b, Wdr27, 1600012H06Rik, Srsf3, Gm16196, Daxx, BC051226, Tapbp, Gm19412, Rps18, Vps52, Tap1,
Psmb9, H2-Q4, ENSMUSG00000079505, Trim26, Ppp1r11, Yju2, Gm16712, Myl12a, Gm49909, Prkce, Crem, Epc1, Riok3, Taf7, Nr3c1, Dcp2, Tmed7, Eif1a, Zfp407, Cfl1, Ifit1, Ifit1bl2, Pcgf5, Cutc, Cox15,
Shoc2, Bbip1, Nmi, Ifih1, Wipf1, Sppl2a, Zbp1, Stx16, Afg2a, Nudt6, Dennd4b, Gabpb2, Gm16740, Mov10, Gbp5, Pkn2, Gm43646, Rps20, Gm24016, Akirin2, Rigi, Bag1, Chmp5, Trim14, Gm16731,
Prpf4, Cdc26, Usp1, Kti12, Slc9a1, Mir5122, Ubr4, Ccnl2, Isg15, Abcf2, Zfp513, Tmem33, Gm40314, Utp3, Gbp9, Oasl2, Oas2, Oas3, Gm43069, Oas1c, Oas1b, Arpc3, Bcl7b, Trappc14, 6330418K02Rik,
Mad1l1, Rfc3, Samd9l, Irf5, Rbsn, Hnrnpf, ENSMUSG00000042087, Bms1, Apobec1, Clec2d, Itpr2, Ergic2, 4732416N19Rik, Sinhcaf, Resf1, Zfp524, Fiz1, Gm44973, Rpl18, Lrrc51, Trim34a, Trim12a, Gm15133, Trim12c, Trim30d,
Plekha2, ENSMUSG00000110148, Nsd3, Sap30, Ddx60, Gm45418, Slc35e1, ENSMUSG00000097000, Lsm6, Gm45640, Cfap20, Cog8, Nip7, Pml, Gtf2a2, Tent5a, Xrn1, ENSMUSG00000097777, Uba7, Shisa5, Azi2, Fyco1, Tcea1, ENSMUSG00000097797, Vcpip1,
Gm39590, Tram1, Eloc, D030040B21Rik, Aff3, Nab1, Ppil3, Nif3l1, Casp8, Nop58, Eef1b2, Ndufs1, Mettl21a, Gm28982, Arpc2, Mrpl44, Cul3, Sp110, Gm16094, Inpp5d, Cops9, Dusp28, Vps4b, Slc35f5, Snrpe,
Rabif, Tpr, Odr4, Swt1, Trmt1l, Cep350, ENSMUSG00000102833, Cacybp, 4933417C20Rik, Cenpl, Dars2, Klhl20, Mpc2, Dcaf6, Atf6, ENSMUSG00000053925, Ndufs2, Dedd, Cd48, ENSMUSG00000103083, Pigm, Ifi206, Ifi209, Ifi211, Ifi203,
Tfb2m, Cnst, Lin9, Mtarc2, Rrp15, ENSMUSG00000097784, Rmnd1, Dcph1, Lats1, Tbpl1, LOC139637970, Rps12, Gm23130, Tspyl1, Traf3ip2, Gm16364, Gtf3c6, ENSMUSG00000065870, Snord3a, Psap, Egr2, Arid3a, Dazap1, Rps15, Tcf3,
Gadd45b, Dohh, Ncln, Nfyb, Btg1, Bbs10, Krr1, Cct2, Nup107, Rap1b, Lemd3, Mirlet7i, ENSMUSG00000112237, Mars1, Rbms2, Myl6b, Zc3h10, Rpl41, Rps26, Rnf185, 8430429K09Rik, Dbnl, Nudcd3, A730071L15Rik, Rars1,
Mat2b, Ttc1, Trim41, 9530068E07Rik, Rapgef6, Zfp672, Sh3bp5l, Aldh3a2, Trpv2, Cox10, ENSMUSG00000087497, Pik3r5, Rpl26, Cd68, Eif4a1, Polr2a, Eif5a, Phf23, Pfn1, Ankfy1, Lgals9, Slfn9, Pex12, Cltc, Smg8,
Mrps23, Nme1, Nme1-nme2, Mrpl27, Eme1, Cdk12, Hap1, Ifi35, Nbr1, Brca1, Hexim2, Kansl1, Tlk2, Limd2, ENSMUSG00000075480, Smarcd2, Ddx5, Gna13, Gm11696, Arsg, Slc16a6, Rpl38, Birc5, Dus1l, Rab10os,
Asxl2, 1110002L01Rik, Laptm4a, Ttc32, Nol10, ENSMUSG00000114024, Cpsf3, ENSMUSG00000062352, Rsad2, Sypl1, 4933406C10Rik, Atxn7l1, ENSMUSG00000096349, Mgat2, Rpl36al, 5830428M24Rik, Timm9, 2700049A03Rik, Tmem229b, Zfyve26, ENSMUSG00000112545, Erh, Slc39a9, Med6, Psen1,
Dlst, Fos, Vipas39, Sptlc2, Efcab11, Tdp1, Gm10433, Gm48296, Calm1, Trip11, ENSMUSG00000093579, Cpsf2, Ndufb1, Btbd7, Vrk1, Yy1, Gm34220, Hsp90aa1, Rcor1, Brf1, 9230104M06Rik, Gdi2, Tasor2, Wdr37, Gm48374,
Ggps1, Arid4b, ENSMUSG00000113440, Hivep1, Cenpp, Nol8, Secisbp2, Nfil3, Naa35, Fancc, Ercc6l2, Zfp87, Gm26965, Rfesd, Arb2a, Msh3, Dhfr, A630019I02Rik, Polk, Cert1, Bdp1, Gm15326, 4833420G17Rik, Psmd6, Mrps16,
Zswim8, Arf4, ENSMUSG00000090861, Pde12, ENSMUSG00000096052, Mir7672, Prkcd, ENSMUSG00000114553, Gmfb, Pip4p1, Gm49342, Pnp, Gm49256, Hnrnpc, Tox4, Rab2b, Mrpl52, Lrp10, Psme1, Irf9, ENSMUSG00000090881, Phf11d, Ccdc25, Itm2b, Med4,
Sugt1, Pibf1, Dis3, Fbxl3, Rbm26, Gpr18, Cct5, Atpsckmt, Azin1, Gm49077, Slc25a32, Dcaf13, Utp23, Mtbp, Mrpl13, Puf60, Exosc4, Sharpin, Maf1, Cpsf1, 1110038F14Rik, Nol12, Tomm22, Mief1, Rps19bp1,
Tnrc6b, Tspo, Gm49442, 4930578M01Rik, Mcrs1, 1700120C14Rik, Tmbim6, Zfp740, Nckap1l, Trap1, Nubp1, Marf1, Mir484, Top3b, Alg3, Eef1akmt4, Eef1ece2, Tra2b, Lsg1, Pak2, Ubxn7, ENSMUSG00000086324, Cox17, ENSMUSG00000095464, Atg3,
Slc35a5, Zbtb11, ENSMUSG00000102101, Senp7, Nsun3, Mir155, Mrpl39, Gabpa, Atp5pf, Ltn1, Usp16, A930006K02Rik, Gm49625, Morc3, ENSMUSG00000116927, Hlcs, Mpc1, ENSMUSG00000085705, Chd1, Lnpep, Ppp2r1a, Gm49761, Zfp160, Gm50433, Zfp213,
Abca3, Abca17, Spsb3, Nubp2, Uqcc4, Atp6v0e, Lemd2, Ilrun, Snrpc, Anks1, Rpl10a, Gm49889, ENSMUSG00000066170, ENSMUSG00000097714, BC004004, Psmb8, Gm20496, Dxo, Whr1, Nelfe, Skic2, Lsm2, ENSMUSG00000073415, Ddx39b, H2-D1,
Mrps18b, Ppp1r10, H2-T23, H2-T10, ENSMUSG00000092277, Cenpq, Mmut, Cdc5l, B230354K17Rik, Treml2, Safb2, Safb, Ndufv2, Rab12, Myl12b, Cebpz, Ndufaf7, Srsf7, Ttc39d, Cdkl4, Cox7a2l, Msh6, Fbxo11, Gm6225, Hars1,
Hars2, Lars1, Tcerg1, Fem1c, Isoc1, Csnk1a1, Grpel2, 1500015A07Rik, Fbxo38, Spink10, Rpl17, Gm23301, Snord58b, Tmx3, Mrpl21, Ighmbp2, Ndufv1, Sf3b2, Gm50203, Eif1ad, Banf1, Sart1, ENSMUSG00000117959, Drap1, AI837181,
Mus81, ENSMUSG00000117966, Prdx5, Mta2, Incenp, ENSMUSG00000118100, Gm5692, Mpeg1, Zfp91, Lpxn, Gm44505, Pum3, Rfx3, Jak2, Cd274, Uhrf2, Atad1, Ifit3b, Gm47735, Btaf1, Exoc6, Hells, Pi4k2a, Poll, Dpcd,
Taf5, Calhm2, Zdhhc6, Vti1a, Casp7, Atp5f1c, Kin, Gm37520, Mindy3, Pdss1, ENSMUSG00000069136, Acbd5, Yme1l1, Mastl, Ubac1, Snora17, Snhg7os, Coq4, Trub2, Tbc1d13, Ptpa, Ciz1, Mapkap1, Rc3h2, Zbtb6,
Ppp6c, Zeb2, Zeb2os, Gorasp2, Gm26558, Dcaf17, Mettl8, Hnrnpa3, Gm24574, Zc3h15, Fnbp4, Arhgap1, Zfp408, Gm10801, Trim44, ENSMUSG00000099470, Rmdn3, Tmem87a, Zfp106, Dtwd1, Fam227b, Zc3h6, Gm10762, Mkks, Slx4ip,
Gm56450, Snx5, Mgme1, Sec23b, Cst3, Psmf1, Rbck1, Eif6, Gm16098, Rbm39, Aar2, Manbal, Oser1, ENSMUSG00000099632, Serinc3, Stk4, Sys1, Gm14302, Gm20458, Acot8, Zswim3, Zfp335, Zfp335os, Dido1, Gid8,
Ca13, Mynn, Pik3ca, Actl6a, 4930577N17Rik, ENSMUSG00000104166, Selenot, Slc33a1, Ppm1l, Lamtor2, Scamp3, Ltap1, Ubap2l, Gm53012, Chtop, Psmb4, Ctss, Sf3b4, ENSMUSG00000097204, H4c14, Gm38227, ENSMUSG00000094812, Nras, Ddx20, Rbm15,
Prpf38b, Rnpc3, Dnttip2, Arln, 4933405D12Rik, Mettl14, Gar1, Rpl34, Gm42997, Ints12, Gstcd, Nfkb1, Dapp1, Eif4e, Mir1956, Gbp7, Gbp3, Gbp2, 9530052C20Rik, Bcl10, Ifi44, Mms22l, Ufl1, Mdn1, Slc35a1,
Dnaja1, Mir207, Zcchc7, 1700055D18Rik, Dcaf10, Tdrd7, Inip, Rraga, Haus6, Rps6, Lrrc42, Ift25, Faf1, Spata6, Lrrc41, Uqcrh, Rps8, Gm26330, Snord55, Kif2c, ENSMUSG00000095676, ENSMUSG00000094405, Sf3a3, Ago3, Hdac1,
ENSMUSG00000077323, Gm28872, Tmem222, ENSMUSG00000059291, ENSMUSG00000101493, Ddost, Micos10, Capzb, Pramel12, Mtor, Tardbp, Mrpl20, Noc2l, Pmpcb, 5031425E22Rik, Dnajb6, ENSMUSG00000053121, ENSMUSG00000101678, Gtf3c2, Gm43852, Uvssa, Rnf4, Tmem128, Bod1l, Med28,
Tbc1d1, Ociad1, Uba6, Scarb2, 2010109A12Rik, Ccni, Mrps18c, Helq, Gm43511, Aff1, Gbp8, Gbp4, Gm43302, Gbp6, Rpl5, Ccdc18, Tmed5, Gtpbp6, Pgam5, Fbrsl1, Gm42596, ENSMUSG00000094377, ENSMUSG00000096243, Prkab1, Taok3,
Rfc5, ENSMUSG00000086075, Oas1g, Rpl6, Gm26205, Gm42917, Sh2b3, AI480526, Diablo, Gtf2h3, Eif2b1, Ubc, Gm10382, Slc15a4, Gm43474, Gusb, Pom121, Ssc4d, Prkrip1, Plod3, Znhit1, Trim56, Ints1, Psmg3, Gm26938,
Actb, Arpc1b, Pdap1, Bud31, Ptcd1, Cpsf4, Pomp, Uspl1, Mm2pr, ENSMUSG00000097321, Sem1, Smim30, 1110019D14Rik, Lsm8, ENSMUSG00000106874, Tnpo3, Tmem140, Cnot4, Mtpn, Ift56, Mrps33, Agk, Casp2, Ccdc126, Kbtbd2,
ENSMUSG00000108080, Immt, Gm44771, 0610030E20Rik, Gm17034, Cct7, Pradc1, 1600020E01Rik, Rab43, Isy1, Sec61a1, Gm44430, Eogt, Edem1, Gm43863, Wnk1, Gm15856, Gm5112, Grcc10, Rnu7, Cdca3, Usp5, Cops7a, Zfp384, ENSMUSG00000030337,
ENSMUSG00000107946, Ddx47, BC049715, Ipo8, 2610017A05Rik, Amn1, Tfpt, Prpf31, Rpl28, Zfp444, Selenow, Ccdc9, Calm3, Egln2, Sertad3, Hnrnpl, Gm44702, Zfp84, Nfkbid, Gpatch1, Nr1h2, Scaf1, Nosip, Prrg2, Rpl13a,
Pih1d1, Aldh16a1, Cd37, Gys1, Ruvbl2, Sphk2, Atp10a, Fanci, Zfp710, Ngrn, Wdr73, Ramac, Ctsc, Eed, E230029C05Rik, Mrpl48, Fam168a, Anapc15, Pgap2, Trim30c, Arfip2, ENSMUSG00000089847, Gm45799, Taf10, Eif3f,
Rpl27a, Snora3, Tmem41b, Snord14a, Rps13, Gm44777, Rps15a, Lyrm1, Dctn5, Palb2, Nsmce1, Atxn2l, Ppp4c, Tmem219, Kif22, Zfp553, Mki67, Ifitm3, Irs2, Frg1, Tlr3, Gm45542, Ufsp2, Cfap96, Cfap97,
Irf2, Gm16675, Aga, Ndufa13, Tssk6, Kxd1, Ccdc124, Bst2, Hsh2d, Usp38, Farsa, N4bp1, Nlrc5, ENSMUSG00000097194, Cbfb, E2f4, Tmem208, Fbxl9, Nfat5, Kars1, Terf2ip, Mon1b, Spg7, Rpl13, ENSMUSG00000064450,
Vps9d1, Zfp276, Irf2bp2, Gm10722, Gm10719, Cwf19l2, Casp4, Zfp560, ENSMUSG00000110910, Zfp26, Shfl, Yipf2, Timm29, Septin7, Prdm10, 4930517E14Rik, Ets1, Srpra, Foxred1, Msantd2, Tbrg1, Hspa8, Ift46, Zpr1, Pts,
Gm47077, Fdxacb1, Cfap68, Psma4, AY074887, Pkm, Dpp8, ENSMUSG00000095738, Usp3, Polr2m, Tcf12, Rsl24d1, Eef1a1, Cox7a2, Dbr1, Msl2, Wdr82, Rpl29, Cmtm6, Oxsr1, Slc25a38, Gm26797, Tfe3, Thoc2, Xiap,
Fmr1, ENSMUSG00000098736, Ikbkg, Nono, Gla, Hnrnph2, Mrpl15, Atp6v1h, Rrs1, Snhg6, Cops5, Cspp1, Arfgef1, Ncoa2, Mcm3, Phf3, Imp4, Vma22, Ptpn18, ENSMUSG00000100280, Hs6st1, Uggt1, Kansl3, Cnnm4, Sema4c,
Inpp4a, Unc50, Coa5, Mgat4a, Lipt1, Cnot11, Tgfbrap1, AI597479, Poglut2, Bivm, Ercc5, Stat1, Gls, Gtf3c3, Sf3b1, Coq10b, ENSMUSG00000103030, Hspd1, Hspe1, Mob4, Mars2, Kctd18, Bzw1, Orc2, Gm15834,
Tmem237, ENSMUSG00000097573, Sumo1, Wdr12, Abi2, Icos, Ino80d, Ino80dos, Fastkd2, Mdh1b, Klf7, Creb1, Plekhm3, Bard1, ENSMUSG00000094655, Xrcc5, Rpl37a, Aamp, Pnkd, Glb1l, Stk16, Stk11ip, Acsl3, Utp14b, Ap1s3,
Dock10, Rhbdd1, Mff, ENSMUSG00000097564, Fbxo36, Gm16092, Gm7592, Gm55258, Sp140, Sp100, Gm17017, Cops7b, Eif4e2, Cops8, Ndufa10, Mterf4, Gm28535, Hdlbp, Septin2, Sept2, Thap4, Atg4b, Dtymk, Ing5, Pdcd1,
Fam174a, Macir, Bcl2, Nifk, Rnu4atac, ENSMUSG00000107722, Gm27184, Tmem185b, Dbi, 3110009E18Rik, Insig2, Gm37174, Ddx18, Gm37772, Ubxn4, Dars1, Yod1, Eif2d, Slc41a1, Rab29, Nucks1, Elk4, Mdm4, Gm29257, Ppp1r15b,
Gm26616, Zbed6, Zc3h11a, Lax1, Btg2, Tmem183a, Adipor1, Kdm5b, Ppp1r12b, Timm17a, Csrp1, Ptprc, Gm37045, Rgs1, Rgs18, Tsen15, Smg7, Dhx9, Rnasel, C230024C17Rik, Glul, Teddm2, Mir8114, Ier5, Acbd6,
Tor1aip2, Fam20b, Gm37802, Cop1, 4930523C07Rik, ENSMUSG00000104111, Rc3h1, Pigc, Gm38304, Scyl3, Sell, Nme7, Blzf1, Tiprl, ENSMUSG00000102363, Pou2f1, Gm26665, Tmco1, Nuf2, Uhmk1, 4930500M09Rik, Gm6345, Tomm40l, Pfdn2, Nit1,
Nectin4, Arhgap30, Alyref2, ENSMUSG00000091993, ENSMUSG00000094668, Slamf7, Ncstn, Copa, Dcaf8, Igsf8, Gm7804, Ifi214, Ifi213, Ifi208, Ifi207, Mndal, Or10aa1, Kmo, Hnrnpu, Drc8, Itpkb, ENSMUSG00000055676, Acbd3, Gm38293, H3f3a,
H3f3aos, Sde2, Nvl, Cnih4, Wdr26, Lbr, Gm5533, Srp9, Degs1, Fbxo28, Aida, Brox, Mia3, Taf1a, Dusp10, 1700056E22Rik, Iars2, Gm37785, Spata17, Gpatch2, Rps6kc1, Tatdn3, Nsl1, Atf3, Ppp2r5a,
ENSMUSG00000097416, Traf5, Gm26879, ENSMUSG00000094131, Hhat, A130010J15Rik, Traf3ip3, Gm32250, Mthfd1l, Zbtb2, Lrp11, Pcmt1, Ppil4, Ginm1, Stx11, Ltv1, Adat2, Pex3, Aig1, Cited2, Ccdc28a, ENSMUSG00000096977, Tnfaip3, Pex7, Bclaf1,
ENSMUSG00000069713, Sgk1, Med23, L3mbtl3, Echdc1, ENSMUSG00000110830, Rnf146, Gm30698, Cenpw, Trmt11, Hddc2, ENSMUSG00000097742, Rpf2, Wasf1, Cdc40, Zbtb24, Mical1, Snx3, Atg5, Gm48061, Gm5950, Hace1, Tbc1d32, Serinc1, Dnajb12,
Vsir, Eif4ebp2, Ppa1, Sar1a, ENSMUSG00000112581, Hk1, Hk1os, Srgn, Ddx21, Gm47257, Slc25a16, Herc4, ENSMUSG00000045391, Tfam, Snrpd3, Gucd1, Gstt2, Mcm3ap, Ybey, Pofut2, Gm10941, Slx9, Ube2g2, Pwp2, Trappc10,
Rrp1, Tpgs1, Cdc34, Ptbp1, E130317F20Rik, Polr2e, Fam174c, Ndufs7, Btbd2, Mknk2, Sf3a2, Plekhj1, Timm13, Slc39a3, Eef2, Dapk3, ENSMUSG00000053603, Uqcc6, Txnrd1, Nopchap1, Appl2, Polr3b, ENSMUSG00000097309, Cry1, Prdm4,
Hsp90b1, Ttc41, ENSMUSG00000092686, Nup37, Parpbp, Arl1, Gm4925, Utp20, Slc25a3, Nedd1, Gm32468, Cdk17, Ndufa12, Cep83, Cep83os, Ube2n, Eea1, ENSMUSG00000055108, Cep290, Tmtc3, Ccdc59, Mettl25, Ppp1r12a, Osbpl8, Atxn7l3b,
ENSMUSG00000097185, Tbc1d15, Thap2, Zfc3h1, Frs2, Cpsf6, Llph, Gns, ENSMUSG00000112539, Xpot, Tsfm, Mettl1, Eef1akmt3, Naca, Timeless, Pan2, Cnpy2, Nabp2, Myl6, Pym1, Dnajc14, Drg1, Sf3a1, Ccdc157, Mtmr3,
Thoc5, Ap1b1, Urgcp, Ube2d-ps, Polm, Pold2, Ykt6, Ddx56, Ppia, Ccm2, Gm24000, Tbrg4, Hus1, Zpbp, Fignl1, Sec61g, Fbxo48, Eldr, C1d, Aftph, Peli1, B3gnt2, ENSMUSG00000092626, Commd1, Commd1b,
Cct4, Usp34, Gm12066, Vrk2, ENSMUSG00000068314, Ppp4r3b, ENSMUSG00000086725, Ccdc88a, Mtif2, Eml6, Acyp2, Psme4, Asb3, Erlec1, Bod1, Stk10, Fbxw11, Npm1, Dock2, Spdl1, Pank3, Pttg1, Slu7, ENSMUSG00000082750, Clint1,
Thg1l, Cyfip2, Rack1, Gm25296, Gm5431, Gm12185, Tgtp1, Ifi47, Or2v1, Zfp62, Rufy1, Hnrnpab, Nhp2, Rmnd5b, Trappc2b, Sec24a, Sar1b, Tcf7, Zcchc10, Irf1, Lyrm7, Ccdc69, G3bp1, Mfap3, Fam114a2,
2810021J22Rik, Trim11, 2310058D17Rik, Iba57, Arf1, Zkscan17, 4933439C10Rik, Cops3, Med9, Med9os, Rai1, 4930412M03Rik, Drg2, Alkbh5, Top3a, Smcr8, Dhrs7b, Map2k3, Map2k3os, Grap, Zswim7, Ttc19, Pigl, Ubb, ENSMUSG00000087120,
Lrrc75a, Mmgt2, Map2k4, Adprm, Sco1, Mpdu1, Mir1934, Gps2, Ctdnep1, Elp5, ENSMUSG00000105100, Bacc1, Gm21988, Rnasek, Pelp1, Med11, Slc25a11, Rnf167, Zfp3, Rabep1, C1qbp, Dhx33, Mybbp1a, Zzef1, Cyb5d2,
Ncbp3, Tax1bp3, Emc6, Tsr1, Mir132, Mir212, Ovca2, Inpp5k, Myo1c, Crk, Ywhae, Glod4, Mrm3, Nsrp1, Mir423, Git1, Nufip2, Phf12, Traf4, Rpl23a, ENSMUSG00000065676, Poldip2, Vma12, Ift20, Tnfaip1,
Wsb1, ENSMUSG00000070354, Evi2a, Utp6, Tefm, Ccl12, Rad51d, Slfn5, Slfn10, Slfn2, ENSMUSG00000083161, Slfnlnc, Ap2b1, Taf15, Heatr6, Ddx52, Dhrs11, 4930502E09Rik, Ggnbp2, Appbp2, Appbp2os, Brip1, Brip1os, Rnft1, Vmp1,
Ptrh2, Dhx40, ENSMUSG00000095969, ENSMUSG00000096205, ENSMUSG00000099291, ENSMUSG00000104856, ENSMUSG00000098641, ENSMUSG00000104896, ENSMUSG00000098925, ENSMUSG00000105115, Mks1, Dynll2, Srsf1, Gm11508, Msi2, C030037D09Rik, Coil, Tmem100, Mmd, Luc7l3, Ppp1r9b, Slc35b1, Gm29477, Gm11534, Snf8,
Ube2z, Atp5mc1, Tbkbp1, Gm11592, Socs7, ENSMUSG00000085586, ENSMUSG00000093004, Psmb3, Cwc25, Snora21, Rpl23, Lasp1, Fbxo47, Gm11630, Pgap3, Msl1, Rara, Ccr7, Krt10, Cnp, Dnajc7, Nkiras2, Dhx58, Stat5b, Psmc3ip,
Psme3, ENSMUSG00000065251, ENSMUSG00000065944, Dhx8, Tmem101, Lsm12, Atxn7l3, Ubtf, Gpatch8, Eftud2, Dnaaf19, Dcakd, Hexim1, Spata32, Gosr2, C130046K22Rik, Mettl2, ENSMUSG00000099681, Strada, Milr1, Polg2, Cep95, 1810010H24Rik, Psmd12, Amz2,
Mtnap1, Vcf1, Nherf1, Fdxr, Mrpl58, Gga3, Mrps7, Grb2, Recql5, Sap30bp, Srp68, Ubald2, Jmjd6, Mettl23, Snhg20, ENSMUSG00000088529, Mir6516, Tnrc6c, Pgs1, Cyth1, Usp36, Endov, A930037H05Rik, Baiap2, Gm11767,
Bahcc1, 0610009L18Rik, Actg1, Mir6935, Nploc4, Oxld1, Ccdc137, Mrpl12, Arhgdia, ENSMUSG00000102881, Pcyt2, Gps1, Rfng, Cybc1, Wdr45b, Itsn2, Gm3625, Ldah, Smc6, Gen1, Cyria, Ddx1, Trib2, ENSMUSG00000097580, ENSMUSG00000069755,
3110053B16Rik, Adam17, Gm49586, Taf1b, Rnaseh1, Dld, Cbll1, Bcap29, Dus4l, Cog5, Polr1f, Snx13, Bzw2, Ankmy2, Crppa, ENSMUSG00000091007, Dnajb9, Mir5627, Pnpla8, Gm47096, G2e3, Scfd1, Strn3, Hectd1, Nubpl,
Eapp, ENSMUSG00000095590, Mettl28, Srp54a, Ppp2r3c, Prorp, Psma6, Trappc6b, Mia2, Klhl28, Togaram1, Fkbp3, Mis18bp1, Rps29, ENSMUSG00000099021, ENSMUSG00000105788, ENSMUSG00000106279, Klhdc2, ENSMUSG00000099250, ENSMUSG00000105145, ENSMUSG00000105398, Arf6, ENSMUSG00000052673, Vcpkmt, Nin,
Frmd6, ENSMUSG00000113900, Psma3, Arid4a, 3110056K07Rik, Ppm1a, Trmt5, Slc38a6, Prkch, Ppp2r5e, Wdr89, Zbtb1, Zbtb25, Max, Vti1b, ENSMUSG00000097729, Actn1, Gm47766, Exd2, Cox16, S2bpcox16, Synj2bp, Gm17191, ENSMUSG00000091947, Gm49654,
Sipa1l1, Gm48242, Rbm25, Zfp410, Gm47484, Abcd4, Isca2, Npc2, Fcf1, Arel1, Nek9, Tmed10, Gm47819, Batf, Gpatch2l, Cipc, Tmed8, Samd15, Ahsa1, ENSMUSG00000106561, Adck1, Gm5655, Tshr, Cep128, Gtf2a1,
Spata7, Ptpn21, Gm47196, Psmc1, Ppp4r3a, D130020L05Rik, Lyset, Moap1, Ubr7, Gm20604, Gon7, Gm28051, Ddx24, Serpina3f, Serpina3g, Atg2b, Gskip, Papola, Bcl11b, Ccnk, Setd3, Begain, Dync1h1, Gm35558, Tecpr2,
Cinp, Mark3, 2810029C07Rik, Trmt61a, Coa8, Bag5, Cdca4, Gtpbp4, Larp4b, Lgals8, Tbce, Rala, ENSMUSG00000113528, Yae1d1, Gm48778, Elmo1, Zscan12, Zkscan3, Pgbd1, ENSMUSG00000085788, Zscan26, ENSMUSG00000082396, Zkscan8, H4c17, ENSMUSG00000105256,
H4c18, ENSMUSG00000106440, H4c9, Abt1, H4c8, Gm11335, H3c8, H3c7, H4c6, H2bc8, H2ac8, ENSMUSG00000104771, ENSMUSG00000105924, H3c4, H4c4, H1f4, H4c1, H3c1, H1f1, ENSMUSG00000085603, BC005537, Irf4, Ripk1, Serpinb6a, Psmg4,
Prpf4b, ENSMUSG00000113170, Cdyl, Fars2, Lyrm4, Ly86, Riok1, Cage1, Snrnp48, Bloc1s5, Gm47400, Slc35b3, ENSMUSG00000096932, Pak1ip1, A730081D07Rik, Tbc1d7, Gfod1, Nol7, Mcur1, Fam8a1, Nup153, ENSMUSG00000097375, Fam120a, Ippk, Sptlc1,
Thoc3, Faf2, Rnf44, Zfp346, Rab24, Lman2, Grk6, Caml, Ddx46, Smad5, ENSMUSG00000098614, ENSMUSG00000098732, Ubqln1, Qng1, Isca1, ENSMUSG00000089875, Tut7, ENSMUSG00000114354, ENSMUSG00000076246, Zfp935, Zfp367, Gm47513, ENSMUSG00000110393, Zfp369, Zfp759,
Zfp457, Zfp456, Gm28041, Zfp748, 9430065F17Rik, Zfp729b, Zfp729a, ENSMUSG00000114923, Clptm1l, Trip13, Brd9, Exoc3, Cast, Slf1, 2210408I21Rik, Arrdc3, Mef2c, Tmem161b, A230107N01Rik, Rasa1, Cox7c, ENSMUSG00000089940, Tmem167, Xrcc4, Atg10,
Zcchc9, Zfyve16, Tent2, Homer1, Arsb, Gm47210, Wdr41, Aggf1, Gm48133, Gfm2, Nsa2, Ankra2, Utp15, Btf3, Gm9828, Fcho2, Tnpo1, Ptcd2, Mrps27, Smn1, Gtf2h2, Rad17, ENSMUSG00000052293, ENSMUSG00000078941, Cdk7,
Cenph, Ppwd1, Cenpk, Cwc27, Srek1ip1, ENSMUSG00000042590, Dimt1, Kif2a, 3830408C21Rik, Zswim6, Smim15, Elovl7, Pde4d, Mir1904, Ndufs4, Emb, Gm17509, Mrps30, ENSMUSG00000097411, Nnt, ENSMUSG00000116207, Paip1, Pxk, Pdhb, Fhit,
Atxn7, Oxsm, Rtraf, Saysd1, Nudt13, Ecd, Fam149b, Usp54, ENSMUSG00000099966, Sec24c, Pofut4, Polr3a, Gm26660, Gm32307, Ppif, Dennd6a, Arhgef3, Selenok, Dcp1a, Sfmbt1, Nek4, Bap1, Phf7, Eaf1, Mettl6,
Ankrd28, Dph3, Oxnad1, Ncoa4, Timm23, Parg, Wdfy4, Bmpr1a, Wapl, ENSMUSG00000115007, Ghitm, Ddhd1, Mir5131, Samd4, Gch1, Wdhd1, Socs4, Gm49150, Mapk1ip1l, ENSMUSG00000114977, Dlgap5, Ap5m1, Exoc5, Parp2, Rpph1,
Mettl17, Supt16, ENSMUSG00000097533, Mettl3, Traj32, Dad1, Abhd4, Oxa1l, 4931414P19Rik, Ppp1r3e, Ap1g2, Dcaf11, ENSMUSG00000053588, Rnf31, Psme2, Ipo4, Tinf2, Gm49067, Dhrs1, Nop9, Zmym5, 2410022M11Rik, Zmym2, Ift88, Lats2,
Gm49361, Ska3, Mrpl57, Micu2, ENSMUSG00000097303, Phf11a, Phf11b, Cdadc1, ENSMUSG00000097997, ENSMUSG00000098626, ENSMUSG00000102151, Gm37820, Rnaseh2b, Wdfy2, Mir8098, Mtmr9, Pinx1, Hmbox1, Ints9, Zfp395, Bnip3l, Egr3, Ccar2, Fndc3a, Lpar6,
Rb1, Esd, Zc3h13, Cog3, Tpt1, Gm4285, Gpalpp1, Nufip1, Ccdc122, Lacc1, Epsti1, Vwa8, Naa16, Kbtbd6, Commd6, ENSMUSG00000114980, Obi1, Ndfip2, Mir17hg, Gm49768, Mbnl2, Ubac2, ENSMUSG00000102112, Tm9sf2, ENSMUSG00000085615,
Ggact, 4930594M22Rik, Rpl37, Ttc33, ENSMUSG00000087532, Ptger4, Wdr70, Nup155, Nipbl, Brix1, Rad1, Sub1, Golph3, 1810049J17Rik, Zfp622, Ropn1l, Gm49208, Mtdh, Rpl30, ENSMUSG00000115685, Vps13b, Polr2k, Rnf19a, Pabpc1, Ywhaz,
Oxr1, ENSMUSG00000097232, Trps1, Mir1907, Eif3h, Taf2, Zhx2, Ntaq1, Fam91a1, Tyw2, Ndufb9, Tatdn1, Lratd2, ENSMUSG00000097493, Gm37947, Cyrib, Phf20l1, Ndrg1, ENSMUSG00000091412, St3gal1, Ptk2, Gm49066, Arc, 4933427E11Rik, Jrk,
ENSMUSG00000101132, Zc3h3, Gsdmd, Eef1d, Tigd5, Zfp623, Zfp707, ENSMUSG00000116120, Scrib, Gpaa1, Fbxl6, Slc52a2, C030006K11Rik, Commd5, Rpl8, Eif3d, Tst, Mpst, Il2rb, Gga1, Triobp, H1f0, Gm49544, Micall1, Pick1,
Gm49486, Sun2, Gm16576, Atf4, Grap2, Adsl, Xrcc6, Desi1, Snu13, Ccdc134, Srebf2, Poldip3, Rnu12, Atxn10, Gm49539, Gtse1, Tbc1d22a, Zbed4, Creld2, Alg12, Selenoo, Tubgcp6, Hdac10, Ncaph2, Lmf2,
Alg10, Mir7648, Zcrb1, Pphln1, Twf1, Ano6, Arid2, Scaf11, Slc38a1, Pced1b, Hdac7, Kansl2, Ccnt1, ENSMUSG00000091050, Prkag1, Tuba1b, ENSMUSG00000116223, Tuba1a, Gm49450, Tuba1c, Bcdin3d, Smarcd1, Cox14, Larp4, ENSMUSG00000100084,
Csrnp2, Acvr1b, Nr4a1, Atg101, Slc61a1, Pfdn5, Myg1, Aaas, Gm36246, Pcbp2, ENSMUSG00000052414, Atf7, Atp5mc2, Mir688, Cbx5, Naa60, ENSMUSG00000005983, Ift38, ENSMUSG00000103481, Ubald1, Nagpa, Pmm2, Tmem186, Clec16a, ENSMUSG00000076258,
Zc3h7a, Rsl1d1, 2610020C07Rik, Gspt1, Mir1945, Snx29, Cpped1, Rrn3, Nde1, Abcc1, Ube2v2, Prkdc, Mcm4, Mzt2, Dnm1l, Ppil2, Lztr1, Thap7, Gm49785, Med15, AA914427, Slc25a1, Dgcr8, Comt, Txnrd2,
Cdc45, Ufd1, Hira, Mrpl40, Yeats2, Parl, Dvl3, Gm16618, Ap2m1, Abcf3, Gm15760, Psmd2, Eif4g1, Map3k13, 1300002E11Rik, Senp2, Dnajb11, Tbccd1, Eif4a2, Rfc4, ENSMUSG00000116733, Bcl6, Gm37419, Lpp, Il1rap,
Opa1, Atp13a3, Fam43a, Ppp1r2, Ncbp2, Ncbp2as2, Senp5, Wdr53, Fbxo45, Rnf168, Pcyt1a, Rubcn, Osbpl11, Zfp148, 1700007L15Rik, Hacd2, ENSMUSG00000116840, Kpna1, Wdr5b, Gm49662, Eaf2, Golgb1, Gm49599, Hcls1, Polq,
Rabl3, Gtf2e1, Poglut1, Tmem39a, 4932412D23Rik, Ccdc191, Qtrt2, Naa50, Atp6v1a, Usf3, Sidt1, Spice1, Gtpbp8, Cip2a, Dzip3, Cd47, Nfkbiz, Rpl24, Gm28037, Pcnp, Trmt10c, Tfg, Tomm70a, Tbc1d23, Cmss1,
4930453N24Rik, Zfp654, Cggbp1, Samsn1, Btg3, Mir155hg, Cct8, B130034C11Rik, Cfap298, ENSMUSG00000116607, Paxbp1, Gm49626, Son, Gart, Donson, Gm10785, Itsn1, Cryzl1, Atp5po, ENSMUSG00000087190, Runx1, Gm48978, Vps26c, Dyrk1a, Psmg1,
B230307C23Rik, ENSMUSG00000097874, ENSMUSG00000023795, Scaf8, Gm21926, Tfb1m, 1700102H20Rik, Tmem242, ENSMUSG00000116691, Ezr, Rsph3b, Gm49719, Rsph3a, Gm1604a, Rnaset2a, Gm49673, Qki, Igf2r, ENSMUSG00000089525, Mrpl18, Tcp1, Wtap, Dll1, Fam120b, Psmb1,
Tbp, Pdcd2, Gm5165, Zfp53, Zfp52, 9330136K24Rik, Zfp983, ENSMUSG00000117070, Zfp229, Zfp943, Zfp942, Gm7072, Zfp945, Elob, Kctd5, Amdhd2, Rnps1, D330041H03Rik, E4f1, Traf7, Snord60, Rab26os, Tsc2, Nthl1, Zfp598,
Tbl3, Rps2, Snora64, Snora78, ENSMUSG00000090101, Mapk8ip3, Clcn7, Unkl, Ube2i, Ciao3, Antkmt, Wdr24, Rhot2, Wdr90, Mettl26, Pigq, Mrpl28, Kifc5b, Zbtb9, Gm50253, Itpr3, Hmga1, Gm49774, Rps10, ENSMUSG00000087387,
Gm49804, Taf11, Gm49801, Def6, Gm49864, Trp53cor1, Ppil1, Gm50068, Gm26885, Pim1, Zfand3, Gm50019, Wdr4, Gm50103, U2af1, Brd4, Gm26549, Wiz, Zfp414, Hnrnpm, Ndufa7, Rps28, Kifc1, Rgl2, Pfdn6,
Wdr46, H2-K2, H2-K1, Ring1, Mir219a-1, Gm26940, Mir219c, Slc39a7, Rxrb, Gm20427, Tap2, Hspa1b, Csnk2b, Gpank1, Bag6, Prrc2a, Gm17705, Aif1, Atp6v1g2, Nfkbil1, Gm22589, Dhx16, Atat1, Mir1894, Gnl1,
Prr3, H2-T22, Gm6034, H2-M3, Vegfa, Mrps18a, Mad2l1bp, Abcc10, Mrpl2, Klc4, Pex6, Cnpy3, Mrps10, Gm20517, Bysl, Med20, Tomm6, Tomm6os, Tfeb, Treml6, Tbc1d5, Satb1, ENSMUSG00000103753, Rab5a, Sgo1,
Zfp119a, Sh3gl1, Hdgfl2, Dpp9, Fem1a, Lonp1, Dus3l, Mllt1, Gtf2f1, ENSMUSG00000109739, Khsrp, Crb3, Slc25a23, Gpr108, Fbxl17, Gm17133, Zbtb14, ENSMUSG00000073374, Tgif1, Smchd1, Ndc80, Mettl4-ps1, Spdyaos, Ypel5, Dpy30,
Birc6, Eif2ak2, Rmdn2, Dhx57, Morn2, Sos1, Thada, Lrpprc, Ppm1b, 1110020A21Rik, Prepl, Camkmt, Srbd1, Socs5, Calm2, Mettl4, 2700099C18Rik, Gm1976, Zeb1, ENSMUSG00000063087, ENSMUSG00000103138, Kif5b, ENSMUSG00000117519, Mir1893, Gm28529,
Ccny, Thoc1, Usp14, Rock1, Esco1, Snrpd1, Impact, Taf4b, Kctd1, Trappc8, Rnf125, Rnf138, Zfp397, Zfp24, Galnt1, Rmp24, Slc39a6, Elp2, Tpgs2, AW554918, Pik3c3, Slc25a46, ENSMUSG00000092124, Sap130, Sft2d3,
Ercc3, Wdr36, Apc, Gm10548, Srp19, Brd8, Kif20a, Fam53c, Kdm3b, Egr1, Etf1, Hspa9, Sil1, Gm50149, Matr3, Paip2, Gm50163, Ube2d2a, Ankhd1, Slc35a4, Apbb3, Dele1, 1700086O06Rik, Ndfip1, Ythdc2,
Pggt1b, Ap3s1, Atg12, Tnfaip8, Srfbp1, Snx2, Cep120, Csnk1g3, Phax, Aldh7a1, C330018D20Rik, Smim3, Dctn4, Rbm22, Rps14, Cd74, Hmgxb3, Napg, Txnl1, Fech, Nars1, Malt1, Chmp1b, Gm50169, Mppe1,
Ptpn2, Seh1l, Gm26910, Tcf4, Poli, Mbd2, Mex3c, BC031181, Gm50313, Smad7, Gm20544, Ier3ip1, ENSMUSG00000117732, Hdhd2, Pias2, Ark2n, ENSMUSG00000056682, Haus1, Atp9b, Kmt5b, Unc93b1, Ptprcap, Clcf1, ENSMUSG00000117873, Grk2,
Kdm2a, Rce1, Rbm4b, Brms1, Fibp, Kat5, Znrd2, Gm50387, Scyl1, Slc25a45, Znhit2, Vps51, Cdca5, Zfpl1, Ehd1, Gm14963, Sf1, ENSMUSG00000079467, Rasgrp2, Ccdc88b, Trmt112, Fermt3, Otub1, Cox8a, Naa40,
Mark2, Wdr74, Tmem223, Tmem179b, Polr2g, Ttc9c, Bscl2, Ubxn1, Ints5, B3gat3, ENSMUSG00000114220, Tut1, Fen1, Tmem258, Sdhaf2, Cpsf7, Tmem216, Ddb1, Tkfc, Slc15a3, ENSMUSG00000118027, Prpf19, Ccdc86, Gm336, ENSMUSG00000099757,
Mrpl16, Gm47242, Fam111a, Tle4, Rfk, D030056L22Rik, Anxa1, Zfand5, Klf9, Pabir1, Zng1, Smarca2, Cdc37l1, Brd10, Gm50373, Ranbp6, Cstf2t, Asah2, Minpp1, Gm54639, Pten, Stambpl1, Ifit3, Ifit1bl1, Tnks2,
Cpeb3, Marchf5, Hhex, Cep55, ENSMUSG00000069554, Fra10ac1, Noc3l, Tm9sf3, Lcor, Zfyve27, Chuk, Cwf19l1, Hif1an, Mrpl43, Twnk, ENSMUSG00000117848, Npm3, Gm15491, Oga, Armh3, 4930505N22Rik, Hps6, Pprc1, Nolc1, Nfkb2,
Cuedc2, Arl3, Sfxn2, Sfr1, Add3, Smndc1, ENSMUSG00000117768, Dusp5, Gm50394, Smc3, Gm50402, Dclre1a, Nhlrc2, Ablim1, Fhip2a, B230217O12Rik, Atrnl1, Pdzd8, Eif3a, Csf2ra, Dclre1c, Fam107b, Frmd4a, Prpf18, Phyh,
Mcm10, ENSMUSG00000086430, Nudt5, Cdc123, Upf2, Echdc3, Taf3, ENSMUSG00000103570, Prkcq, Gm37851, Trdmt1, Arl5b, Nsun6, Mllt10, Commd3, Enkur, Thnsl1, Ehmt1, Tor4a, Nelfb, Ndor1, Tmem203, Anapc2, Ssna1, Man1b1,
Traf2, Bmyc, Dnlz, ENSMUSG00000086779, Pmpca, Entr1, Notch1, Surf6, Surf2, Surf1, Rexo4, Slc2a6, Gtf3c5, Ttf1, Setx, Med27, Urm1, Gle1, Set, Zdhhc12, Spout1, Lrrc8a, ENSMUSG00000100747, Crat, Tor1b,
Fnbp1, Gpr107, D330023K18Rik, Fubp3, Nup214, Ptges2, Dpm2, Cdk9, Mir2861, Mir3960, Sh2d3c, Lrsam1, Rpl12, Hspa5, Fbxw2, Phf19, Gm13448, Cntrl, Mrrf, Rbm18, Rabgap1, Zbtb26, Lhx2, Psmb7, Arpc5l,
Golga1, Arhgap15, Qtman, ENSMUSG00000098566, Acvr2a, Orc4, Mbd5, Mmadhc, Gm13483, Arl6ip6, Prpf40a, Nr4a2, Gpd2, ENSMUSG00000054181, Cytip, Gm13546, Baz2b, ENSMUSG00000086603, Marchf7, Tank, Galnt3, Gm28638, Ppig, Ssb, Mettl5,
ENSMUSG00000085735, Hat1, Cdca7, Scrn3, Cirsr, Gpr155, ENSMUSG00000087176, Atf2, Mtx2, Ift70b, Ift70a1, Rbm45, Ube2e3, Itgav, Zdhhc5, Timm10, Ssrp1, P2rx3, Mtch2, Kbtbd4, Ndufs3, Ptpmt1, ENSMUSG00000091037, Slc39a13, Madd,
Acp2, ENSMUSG00000086206, Harbi1, Atg13, Phf21a, Slc35c1, ENSMUSG00000085261, Prdm11, Alkbh3, Hsd17b12, Ttc17, 2810002D19Rik, Api5, Traf6, Nat10, Lmo2, Hipk3, Cstf3, Eif3m, Dnajc24, ENSMUSG00000074981, Lin7c, Nop10, Emc4, Emc7,
Arhgap11a, Aqr, Zfp770, Dph6, Gm13972, Rad51, Dnajc17, Zfyve19, Vps18, Ndufaf1, Ehd4, Ganc, Haus2, Lrrc57, Ubr1, Tmem62, ENSMUSG00000105465, Mapda, Lcmt2, Zscan29, Mfap1b, Wdr76, Mfap1a, Eif3j1, ENSMUSG00000104603,
Spg11, Bloc1s6, Bloc1s6os, Dut, Shc4, Eid1, Cops2, Galk2, Gabpb1, ENSMUSG00000098024, Usp8, Blvra, Snrnp200, 1810024B03Rik, Ciao1, Tmem127, Dusp2, Fahd2a, Chchd5, Idh3b, Vps16, Pced1a, Ubox5, Fastkd5, Itpa
